Signaling by WNT in cancer
Homo sapiens, Harmonizome dataset Reactome Pathways 2014

Link: http://www.reactome.org/PathwayBrowser/#/R-HSA-4791275
Set type: pathway

Genes (212):
HDAC1, H2BC5, UBB, PSMB10, H2BC15, WNT5A, PPP2R5D, CSNK2A2, PPP2R1B, WNT10A, WNT7A, RSPO1, PSMD5, USP34, H2BC17, WNT9A, UBC, TNKS, PSMB3, PPP2R5E, CBY1, BCL9L, TLE3, TCF7L1, TERT,
H2AC14, RUVBL1, KLHL12, PSMC1, PSMB4, CSNK2A1, ZNRF3, LGR5, WNT6, WLS, CTNNB1, PSMD2, KREMEN2, ASH2L, DVL1, XPO1, BTRC, CXXC4, USP8, VPS29, FZD5, PYGO2, TCF4, H2AC6, RPS27A,
PSMA7, PSMA5, H3C1, LGR6, TCF7L2, FZD6, EP300, TCF7, SMARCA4, PSMD6, PYGO1, H4C1, PSMA4, WNT4, H2AZ1, TRRAP, H2AC7, WNT2, DVL2, H2AC4, WNT5B, TNKS2, H2BC3, WNT7B, WNT11,
TLE1, WNT3A, H2BC4, WNT8B, DVL3, PSMA8, PSMD13, PSMA1, WNT2B, PPP2R5A, PSME1, PSMB6, PSMD12, CHD8, RYK, FZD1, CUL3, TLE2, DACT1, FZD8, TMED5, PSMC4, BCL9, CAV1, SKP1,
VPS26A, CTNNBIP1, PSMF1, PSMB7, UBA52, SMURF2, PSME2, H2BC21, CDC73, LRP6, LEF1, YWHAZ, H2BC26, PSMB9, DKK4, PSMD10, PPP2R5C, H2AC20, CSNK1E, H2AB1, H2BC9, H2BC11, GSK3B, PPP2CB, WNT16,
AKT1, PSMC6, FRAT2, PSMB11, H3-4, SFRP2, CSNK1A1, PSMD8, AMER1, RSPO4, APC, PSMB2, PSMB1, PSME4, PSMD9, RNF146, PSMD7, PSMD4, PSME3, PSMD11, CTBP2, WNT3, RSPO3, PIP5K1B, VPS35,
WNT1, PPP2R5B, PSMA6, LGR4, MEN1, PSMC5, PSMB8, TLE4, CREBBP, WNT8A, RNF43, H2BC1, RBBP5, PSMA3, CSNK2B, CUL1, RSPO2, PSMA2, PSMD3, LEO1, AXIN2, PSMD1, AXIN1, H3C15, LRP5,
HECW1, PSMC3, KREMEN1, FZD4, H2BC12L, SFRP1, AKT2, H3-3A, WIF1, PSMB5, FRAT1, H2BC12, WNT9B, DKK1, PPP2R1A, PSMD14, TLE5, KAT5, H2AC18, XIAP, H2BC14, FZD2, DKK2, WNT10B, PORCN,
SOST, RBX1, MYC, PSMC2, H2BC13, H2AX, KMT2D, CTBP1, CCDC88C, SNX3, CSNK1G2, PPP2CA
